Organism: Xenopus tropicalis
Source: Alliance of Genome Resources disease annotations
Evidence codes: IEA electronic annotation

Associated genes (2):
- dctn1 (dynactin subunit 1): implicated via orthology, IEA based on DCTN1 (Hsa), DCTN1-p150 (Dme), Dctn1 (Mmu) | marker via orthology, IEA based on DCTN1 (Hsa)
- tardbp (TAR DNA binding protein): marker via orthology, IEA based on TARDBP (Hsa)

Disease: Perry syndrome
A syndrome characterized by parkinsonism, hypoventilation, depression, and weight loss and that has material basis in heterozygous mutation in the DCTN1 gene on chromosome 2p13.
Identifier: DOID:0060486
Synonyms: parkinsonism with alveolar hypoventilation and mental depression
Parent terms: is a autosomal dominant disease; is a Parkinsonism; is a syndrome; is a Hypoventilation
